Gene list: TG(22:4(7Z,10Z,13Z,16Z)/20:5(5Z,8Z,11Z,14Z,17Z)/22:4(7Z,10Z,13Z,16Z))
Species: Homo sapiens
Database: Harmonizome dataset HMDB Metabolites of Enzymes
Link: http://www.hmdb.ca/metabolites/HMDB54874
Set type: metabolite
Association: protein-metabolite associations by manual literature curation
Measurement: association by literature curation

Genes (34):
LPL, PNPLA3, MOGAT1, LIPG, MOGAT3, CEL, LIPE, PNLIPRP1, CES1, SLC27A1, APOC3, PNPLA4, APOB, PLB1, CD36, MOGAT2, LIPA, APOA4, CETP, PNLIPRP2, DGAT1, APOE, P4HB, APOA1, MTTP,
APOA5, LIPC, MGLL, CPT1B, DGAT2, LIPF, CPT2, PNLIP, CPT1A
